# aromatase excess syndrome

Organism: Danio rerio
Source: Alliance of Genome Resources disease annotations
Evidence codes: IEA electronic annotation

A reproductive system disease characterized by increased extraglandular aromatization of steroids resulting in heterosexual precocity in males and isosexual precocity in females, and has material basis in autosomal dominant inheritance of fusion of the aromatase gene (CYP19A1) with various partners, brought about by translocations and resulting in gain of function of the CYP19A1 gene.

Associated genes (2):
- cyp19a1a (cytochrome P450 family 19 subfamily A member 1a): implicated via orthology, IEA based on CYP19A1 (Hsa), Cyp19a1 (Mmu)
- cyp19a1b (cytochrome P450 family 19 subfamily A member 1b): implicated via orthology, IEA based on CYP19A1 (Hsa), Cyp19a1 (Mmu)

Identifier: DOID:0090122
Synonyms: AEXS; aromatase deficiency; familial gynecomastia; familial gynecomastia, due to increased aromatase activity; familial hyperestrogenism; female pseudohermaphroditism due to placental aromatase deficiency
Parent terms: is a gynecomastia; is a reproductive system disease; is a inherited metabolic disorder
